Set: actin polymerization or depolymerization
Species: Homo sapiens
Database: Harmonizome dataset GO Biological Process Annotations 2025
Description: Assembly or disassembly of actin filaments by the addition or removal of actin monomers from a filament. (Gene Ontology, GO_0008154)
Link: http://amigo.geneontology.org/amigo/term/GO:0008154
Set type: biological process
Association: gene-biological process associations from curated gene annotations
Measurement: association by literature curation

Genes (50):
ABI1, ABI2, AIF1, ANG, ARHGAP6, AVIL, CATIP, CFL2, COBL, CORO7-PAM16, DIAPH1, DIAPH2, DIAPH3, DSTN, ENAH, EVL, FAM107A, FHDC1, FLII, GHRL, GHSR, GSN, INF2, JAK2, MICAL1,
MICAL2, MICAL3, MICALL2, MSRB1, MSRB2, NCAPG, PREX1, RNASE1, SCIN, SVIL, TTC17, TWF1, TWF2, VASP, VIL1, VILL, VPS72, WAS, WASF1, WASF3, WASHC3, WASHC5, WASL, WDR1, WIPF1
